PMC4450051 F4
Homo sapiens, Enrichr library PFOCR Pathways 2023

Study: PMC4450051
Set type: genes read from a pathway figure of a published paper
Resource: https://pfocr.wikipathways.org/

Genes (21):
CD14, CD40, CD80, CD86, CPO, CTSK, ELL, FADD, IRAK4, IRF3, IRF7, LBP, MYD88, TAB2, TIRAP, TLR2, TLR3, TLR9, TOLLIP, TRAF3, TRAF6
